# TPCA-1

Organism: Homo sapiens
Source: Probes & Drugs

Targets (13):
- JAK1 (Janus kinase 1): inhibitor; biochemical pActivity 6.15
- MEN1 (menin 1): biochemical pActivity 4.8
- BMP2K (BMP2 inducible kinase): inhibitor; biochemical pActivity 5.9
- HDAC6 (histone deacetylase 6): biochemical pActivity 5.71
- IKBKB (inhibitor of nuclear factor kappa B kinase subunit beta): inhibitor; biochemical pActivity 7.75
- CSNK2A3 (casein kinase 2 alpha 3): inhibitor; biochemical pActivity 5.76
- KMT2A (lysine methyltransferase 2A): biochemical pActivity 4.8
- EIF2AK2 (eukaryotic translation initiation factor 2 alpha kinase 2): biochemical pActivity 6.6
- CSNK2A2 (casein kinase 2 alpha 2): inhibitor; biochemical pActivity 5.95
- AURKB (aurora kinase B): inhibitor; biochemical pActivity 5.88
- CSNK2A1 (casein kinase 2 alpha 1): inhibitor; biochemical pActivity 5.76
- AKT3 (AKT serine/threonine kinase 3): inhibitor; biochemical pActivity 5.74
- JAK2 (Janus kinase 2): biochemical pActivity 7.98
